GDP binding
Schizosaccharomyces pombe, Gene Ontology annotations

Binding to GDP, guanosine 5'-diphosphate.

Identifier: GO:0019003
Parent terms: is a guanyl ribonucleotide binding; is a anion binding
Aspect: molecular function
Evidence codes: IDA direct assay

Genes annotated directly (4):
- din1 (RNA NAD-cap (NAD-forming) hydrolase/RNA pyrophosphohydrolase Din1): enables, IDA PMID:19194460
- ras1 (GTPase Ras1): enables, IDA PMID:7483844
- rhb1 (Rheb GTPase Rhb1): enables, IDA PMID:16262791
- rho1 (Rho family GTPase Rho1): enables, IDA PMID:36358328
